# retrograde transport, endosome to Golgi

Organism: Arabidopsis thaliana
Source: Gene Ontology annotations
Aspect: biological process
Evidence codes: IBA biological aspect of ancestor; IEA electronic annotation; IGI genetic interaction; ISS sequence or structural similarity

The directed movement of membrane-bounded vesicles from endosomes back to the trans-Golgi network where they are recycled for further rounds of transport.

Genes annotated directly (4):
- AT1G48550 (Vacuolar protein sorting-associated protein 26): acts upstream of or within, IGI with VTI13 PMID:29495075
- AT1G50120 (immunoglobulin): acts upstream of or within, IGI with SGD:S000002544 PMID:30413616 | involved in, IBA
- AT2G27900 (coiled-coil protein): involved in, IEA
- AT4G02030 (Vps51/Vps67 family (components of vesicular transport) protein): involved in, ISS; IBA

Genes annotated directly: involved in, IBA (16):
POK VPS26A RABH1e SNX1 AT1G71300 VPS26B AT5G57210 RABH1c AT2G19240 AT4G29950 RABH1a AT1G32410 RAB6A AT5G28350 RABH1d AT3G61480

Genes annotated directly: involved in, IEA; IBA (7):
- AT1G50970 (Membrane trafficking VPS53 family protein)
- HIT1 (Membrane trafficking VPS53 family protein)
- MAG1 (Calcineurin-like metallo-phosphoesterase superfamily protein)
- VPS35A (vacuolar protein sorting-associated 35A-like protein)
- VPS35B (VPS35 homolog B)
- VPS35C (VPS35 homolog C)
- VPS54 (VPS54)

Further genes annotated to more specific terms (4):
- AT1G80500 (SNARE-like superfamily protein)
- AT2G20930 (SNARE-like superfamily protein)
- CLUB (CLUB)
- TRS120 (TRS120)

Identifier: GO:0042147
Synonyms: retrograde (endosome to Golgi) transport
Parent terms: is a endosomal transport; is a cytosolic transport
Child terms with annotated genes: early endosome to Golgi transport (4)
